Gene list: cebpa
Species: Homo sapiens
Database: Harmonizome dataset GeneRIF Biological Term Annotations
Description: CCAAT/enhancer binding protein (C/EBP), alpha. This intronless gene encodes a transcription factor that contains a basic leucine zipper (bZIP) domain and recognizes the CCAAT motif in the promoters of target genes. The encoded protein functions in homodimers and also heterodimers with CCAAT/enhancer-binding proteins beta and gamma. Activity of this protein can modulate the expression of genes involved in cell cycle regulation as well as in body weight homeostasis. Mutation of this gene is associated with acute myeloid leukemia. The use of alternative in-frame non-AUG (GUG) and AUG start codons results in protein isoforms with different lengths. Differential translation initiation is mediated by an out-of-frame, upstream open reading frame which is located between the GUG and the first AUG start codons. [provided by RefSeq, Dec 2013] (NCBI Entrez Gene Database, 1050)
Set type: biological term
Association: gene-biological term associations from literature-supported statements describing functions of genes
Measurement: association by literature curation

Genes (40):
- MAPK7 (mitogen-activated protein kinase 7)
- YY1 (YY1 transcription factor)
- KLF5 (KLF transcription factor 5)
- BAALC (BAALC binder of MAP3K1 and KLF4)
- MPO (myeloperoxidase)
- SPI1 (Spi-1 proto-oncogene)
- CALR (calreticulin)
- MIR181A1 (microRNA 181a-1)
- NPM1 (nucleophosmin 1)
- CEBPG (CCAAT enhancer binding protein gamma)
- CEBPA (CCAAT enhancer binding protein alpha)
- CD33 (CD33 molecule)
- IDH1 (isocitrate dehydrogenase (NADP(+)) 1)
- CEBPE (CCAAT enhancer binding protein epsilon)
- ASXL1 (ASXL transcriptional regulator 1)
- PDIA2 (protein disulfide isomerase family A member 2)
- CORO1A (coronin 1A)
- FLT3 (fms related receptor tyrosine kinase 3)
- HK3 (hexokinase 3)
- KIT (KIT proto-oncogene, receptor tyrosine kinase)
- CBL (Cbl proto-oncogene)
- MYC (MYC proto-oncogene, bHLH transcription factor)
- KAT5 (lysine acetyltransferase 5)
- NOTCH1 (notch receptor 1)
- DNMT3A (DNA methyltransferase 3 alpha)
- FABP1 (fatty acid binding protein 1)
- ADIPOQ (adiponectin, C1Q and collagen domain containing)
- MYB (MYB proto-oncogene, transcription factor)
- MIR124-1 (microRNA 124-1)
- SLC9A1 (solute carrier family 9 member A1)
- GATA2 (GATA binding protein 2)
- BCL2 (BCL2 apoptosis regulator)
- SOX4 (SRY-box transcription factor 4)
- TET2 (tet methylcytosine dioxygenase 2)
- MIRLET7A3 (microRNA let-7a-3)
- IDH2 (isocitrate dehydrogenase (NADP(+)) 2)
- DNMT1 (DNA methyltransferase 1)
- MN1 (MN1 proto-oncogene, transcriptional regulator)
- CDKN2A (cyclin dependent kinase inhibitor 2A)
- MIR29B1 (microRNA 29b-1)
